# COS8

Organism: Saccharomyces cerevisiae
Source: YeastEnrichr library PPI Hubs BioGRID 2018
Set type: interaction partners of the named gene

Genes (55):
ALG1, AMF1, AQY1, ARE2, AUR1, BFR1, BUD14, CHS7, CPT1, CUE1, DFP1, ELO1, ELO2, ELO3, ERG11, ERP4, ERV29, FMP42, GPI2, GSF2, GWT1, IFA38, LAC1, LAG1, MAL11,
MST27, MST28, NAB2, NFT1, OST1, PDR12, PFA4, PHO86, PRM10, RSM23, SEC63, SHO1, SHR3, SLF1, SND3, SNL1, SRO9, SRP102, SSU1, STE24, TPO3, TSC13, TVP38, TVS1, VMA16,
YET1, YHR140W, YKR104W, YOP1, YPC1
